Phenotype: cortical granule exocytosis variant
Species: Caenorhabditis elegans
Database: WormBase phenotype annotations
Description: The process of secretion by a cell that results in the release of intracellular molecules contained within a specialized secretory vesicle that fuses with the plasma membrane during egg activation.
Identifier: WBPhenotype:0002076
Parent terms: is a eggshell formation variant

Genes whose perturbation gives this phenotype (8):
- arf-1 (ADP-ribosylation factor 1-like 2): (allele) WBPaper00027612; (RNAi) WBPaper00027612
- cdk-1 (Cyclin-dependent kinase 1): (RNAi) WBPaper00041559
- emb-27 (Cell division cycle protein 16 homolog): (RNAi) WBPaper00041559; (RNAi) WBPaper00027612
- rab-1 (RAB family): (RNAi) WBPaper00027612
- rab-11.1 (Ras-related protein rab-11.1): (RNAi) WBPaper00041559; (RNAi) WBPaper00027612
- rab-6.1 (Ras-related protein rab-6.1): (allele) WBPaper00041559; (RNAi) WBPaper00041559
- rme-2 (EGF-like domain-containing protein): (allele) WBPaper00027612
- sep-1 (Separin homolog sep-1): (allele) WBPaper00031064; (allele) WBPaper00040142; (RNAi) WBPaper00041559
